Organism: Homo sapiens
Source: ChEA3 tissue library, ovary
Content: genes co-expressed with the factor in samples of this tissue

Co-expressed genes (300):
RP11-544M22.13, RAP2B, CHP1, LDHAP4, RPL21P33, SELENOK, ZNF165, BROX, SNRPEP2, PLAUR, IQCK, CYSTM1, RP11-1035H13.3, TMEM265, RP11-111F16.2, DEDD, RP11-762I7.5, DERL2, ING3, RP11-288E14.2, BCL10, DNALI1, IRF6, RP11-16E23.4, SH3BGRL3,
RP11-49K24.6, CCDC167, TOB1, B3GNT7, MTPAP, S100A11, DDIT3, RP11-615I16.1, ANKRD37, RP11-886H22.1, DAD1, DCP1A, H3-3B, PAN3, UBE2B, ATP6V1G1, OCIAD2, COQ10B, TMEM242, COX6A1, RP11-420H19.3, NAMPTP1, NDUFA12, OST4, ARLN,
SPCS2, TMEM35B, DAZAP2, SERF2, EIF4E, SKP1, AC025750.7, CFAP126, ARRDC3, RNASEK-C17orf49, GNG5, RP11-115A15.2, CH17-270A2.2, RPL21P12, TMBIM4, ARL6IP5, CCL20, S100A11P1, DAMA-236L13.20, SAT1, AL590763.16, RPS16P9, WTAP, CD63, LAPTM4A,
CNOT9, LAMTOR3, RP11-500M8.7, RP11-73B8.1, CLDND1, AC017079.4, TIMM17A, SARNP, SAP18, ATP6V1F, HILPDA, TBC1D22B, COMMD6, DGUOK, CXCL8, RPL21P7, RPL15P20, DNAJC3, SDCBP, ABI1, OSTC, B3GALT1, DYNLT1, ABRACL, LDHAP1,
RP11-40H20.5, FAM76A, SEC22B, HCST, RP3-393E18.1, PAFAH1B2, FTLP2, RPL17-C18orf32, OSCP1, TMBIM6, DEFB4A, RPL7P61, NGDN, RPP21, RPL21P2, HMGN2P4, STMP1, TXNP3, RP11-481E4.1, RUBCN, S1PR2, RP11-553E24.1, SGPL1, ELOBP1, RPL21P111,
CFAP96, YPEL5, RP11-577H5.5, OSER1, MEA1, RP11-201K10.3, TMED4, MYL12BP2, DEFB4B, ELF3, RP1-72A23.3, RP11-134K1.2, TMEM92, S100A3, AC097523.1, PSMB5, NBDY, NME5, SMIM22, COA3, C6orf62, TMEM258, PDCL3, RAMAC, RPL15P2,
SNX27, CTC-260F20.3, USP2, USP4, RBM8A, RAET1L, KCNK1, LDHAP7, DPY30, TPI1, COMMD10, AC006483.5, PPP1CB, MAPK1IP1L, IFITM3, CARD16, UTS2, DAPP1, SFT2D1, RP1-181J22.1, ZBTB43, PMCH, PSME2, EIF1B, RP11-777J24.1,
RPL7P51, POMP, KLF7P1, CDC42, IL1RN, HIGD1A, UTP11, RP11-333A23.1, FTLP1, RP11-254A17.1, VAMP8, LA16C-60G3.6, RP4-765C7.2, KLHL31, NOP10, CTC-425K20.1, TRAF3IP2, NDUFB2, RP11-267J23.1, SCNM1, CXorf49, CXorf49B, MRPL14, APOBEC3B, H3P12,
SPCS2P1, PKIB, PSENEN, DHRS3, LAMTOR2, EXOSC8, ACTG1P19, MPZL3, ELOB, IER3IP1, MAP3K8, FTL, PMAIP1, ACP1, AC013404.1, SLC6A14, BIK, LAMC2, RPL5P35, DDX47, RP11-85G20.1, TPI1P4, CCDC126, ANXA3, CACUL1,
SRP14, COX7A2, RP11-157L10.1, PSME2P2, RP11-320P11.1, UQCR10, KB-1090H4.2, IFITM2, RP11-57G10.1, NDUFC2-KCTD14, C1orf56, RP11-451M19.2, AK6, AC093107.7, AC104308.2, RFXANK, IL23A, TMEM14A, VPS29, SLC39A11, LSM12, ANXA2P3, SMN1, GEMIN7, SYNJ2BP-COX16,
CTA-242H14.1, PPIL4, RP11-367G18.2, TMPRSS3, DYNLRB2, CTC-281F24.2, MMP10, IRF9, SBSN, RPSAP52, RP4-781L3.1, CRIPT, MAK, B2M, ATP1B1, CAPZA1, GABARAPL2, BCL2A1, TMEM60, EFNA1, SLC25A5P1, PTRHD1, RPS19, UFC1, RP11-402P6.12,
ACVR2A, TSPYL1, WDR83OS, PACRG, SPCS2P4, RPL21P47, NDUFV2P1, TMEM59, PPIAP2, S100A13, CHCHD5, MAD2L1BP, UBE2N, RPL15P1, IL32, PIP4K2A, TNFAIP6, CGRRF1, RPL7P19, DPAGT1, S100A2, POLR1C, TTC39C, IMMP2L, AC093142.2

Transcription factor: SOX4 (SRY-box transcription factor 4)
